frontotemporal dementia and/or amyotrophic lateral sclerosis 6
Saccharomyces cerevisiae S288C, Alliance of Genome Resources disease annotations

An amyotrophic lateral sclerosis that has material basis in mutation in the VCP gene on chromosome 9p13.

Identifier: DOID:0060205
Synonyms: ALS14; amyotrophic lateral sclerosis 14; amyotrophic lateral sclerosis 14, with or without frontotemporal dementia; amyotrophic lateral sclerosis 14 without frontotemporal dementia; amyotrophic lateral sclerosis type 14; amyotrophic lateral sclerosis, with or without frontotemporal dementia
Parent terms: is a Frontotemporal Dementia and/or Amyotrophic Lateral Sclerosis
Evidence codes: IEA electronic annotation; ISS sequence or structural similarity

Associated genes (1):
- CDC48 (AAA family ATPase CDC48): implicated via orthology, IEA based on TER94 (Dme), VCP (Hsa) | implicated, ISS based on VCP (Hsa) PMID:37509182
